Kinase: MAP2K6 (mitogen-activated protein kinase kinase 6)
Organism: Homo sapiens
Source: KEA3, PTMsigDB library
Content: substrates from PTMsigDB

Substrates (5):
- HSF4 (heat shock transcription factor 4)
- MAP2K6 (mitogen-activated protein kinase kinase 6)
- MAPK12 (mitogen-activated protein kinase 12)
- MAPK14 (mitogen-activated protein kinase 14)
- PAK6 (p21 (RAC1) activated kinase 6)
